# FBXO5

Organism: Homo sapiens
Source: miEAA, miRTarBase mature

microRNAs (5):
- hsa-miR-151a-3p
- hsa-miR-192-5p
- hsa-miR-193b-3p
- hsa-miR-215-5p
- hsa-miR-26b-5p
